Organism: Gallus gallus
Source: Gene Ontology annotations
Aspect: biological process
Evidence codes: IEA electronic annotation

Genes annotated directly: involved in, IEA (5):
A0A8V1A1B4, AHCYL1, GPD1L, NKX2-5, SCN4B

Further genes annotated to more specific terms (5):
ATP1B1, ATP1B3, CHP1, FXYD6, TESC

GO term: positive regulation of sodium ion transport
Any process that increases the frequency, rate or extent of the directed movement of sodium ions (Na+) into, out of or within a cell, or between cells, by means of some agent such as a transporter or pore.
Identifier: GO:0010765
Parent terms: is a regulation of sodium ion transport; is a positive regulation of monoatomic ion transport
Regulates: positively regulates sodium ion transport
Child terms with annotated genes: positive regulation of sodium ion transmembrane transport (5)
